vinorelbine
Homo sapiens, Harmonizome dataset CTD Gene-Chemical Interactions

A vinca alkaloid with a norvinblastine skeleton. (Chemical Entities of Biological Interest Ontology, CHEBI_480999)

Link: http://ctdbase.org/detail.go?type=chem&acc=C030852
Set type: chemical
Association: gene-chemical associations by manual literature curation
Measurement: association by literature curation

Genes (10):
CASP3, CDKN2A, EPCAM, FAS, IL7, KRT18, PROC, PTGS2, RBM17, SLC29A1
